Gene list: thrombolytic
Species: Homo sapiens
Database: Harmonizome dataset GeneRIF Biological Term Annotations
Set type: biological term
Association: gene-biological term associations from literature-supported statements describing functions of genes
Measurement: association by literature curation

Genes (10):
CHI3L1 CPB2 KLK12 KLK5 MMP9 MPO NPPB P2RY12 PLAT PLAU
